Compound: Renzapride
Species: Homo sapiens
Database: DSigDB
Evidence: PubChem bioassay activity

Targets (1):
- HTR4 (5-hydroxytryptamine receptor 4)
